embryonic axis specification
Homo sapiens, Harmonizome dataset GO Biological Process Annotations 2023

The establishment, maintenance and elaboration of a pattern along a line or a point in an embryo. (Gene Ontology, GO_0000578)

Link: http://amigo.geneontology.org/amigo/term/GO_0000578
Set type: biological process
Association: gene-biological process associations from curated gene annotations
Measurement: association by literature curation

Genes (18):
- CRIPTO (cripto, EGF-CFC family member)
- FZD5 (frizzled class receptor 5)
- PTCH1 (patched 1)
- STIL (STIL centriolar assembly protein)
- WNT7A (Wnt family member 7A)
- WNT1 (Wnt family member 1)
- HOXD8 (homeobox D8)
- TBX3 (T-box transcription factor 3)
- TASOR (transcription activation suppressor)
- MESP2 (mesoderm posterior bHLH transcription factor 2)
- SMAD6 (SMAD family member 6)
- RIPPLY1 (ripply transcriptional repressor 1)
- MESP1 (mesoderm posterior bHLH transcription factor 1)
- RIPPLY2 (ripply transcriptional repressor 2)
- COBL (cordon-bleu WH2 repeat protein)
- TBXT (T-box transcription factor T)
- SMAD2 (SMAD family member 2)
- CXXC4 (CXXC finger protein 4)
